# regulation of myeloid cell differentiation

Organism: Mus musculus
Source: miEAA, miRPathDB GO Biological process mature

microRNAs (12):
mmu-miR-135a-5p mmu-miR-135b-5p mmu-miR-23a-3p mmu-miR-23b-3p mmu-miR-3078-5p mmu-miR-34c-5p mmu-miR-449a-5p mmu-miR-449b mmu-miR-449c-5p mmu-miR-511-5p mmu-miR-532-5p mmu-miR-582-5p
